# SB-415286

Organism: Homo sapiens
Source: DGIdb

Targets (20):
- MAPT (microtubule associated protein tau): DTC
- BAZ2B (bromodomain adjacent to zinc finger domain 2B): DTC
- HSD17B10 (hydroxysteroid 17-beta dehydrogenase 10): DTC
- CDK5R1 (cyclin dependent kinase 5 regulatory subunit 1): DTC
- VDR (vitamin D receptor): DTC
- RGS4 (regulator of G protein signaling 4): DTC
- GSK3A (glycogen synthase kinase 3 alpha): inhibitor; GuideToPharmacology
- HIF1A (hypoxia inducible factor 1 subunit alpha): DTC
- CYP3A4 (cytochrome P450 family 3 subfamily A member 4): DTC
- POLK (DNA polymerase kappa): DTC
- DRD1 (dopamine receptor D1): DTC
- EHMT2 (euchromatic histone lysine methyltransferase 2): DTC
- ALDH1A1 (aldehyde dehydrogenase 1 family member A1): DTC
- POLI (DNA polymerase iota): DTC
- MPHOSPH8 (M-phase phosphoprotein 8): DTC
- FEN1 (flap structure-specific endonuclease 1): DTC
- GSK3B (glycogen synthase kinase 3 beta): inhibitor; GuideToPharmacology
- CBX1 (chromobox 1): DTC
- POLB (DNA polymerase beta): DTC
- CDK5 (cyclin dependent kinase 5): DTC
